Organism: Homo sapiens
Source: Human Protein Atlas

Genes (215):
A1BG, A1CF, A2M, ABCC6, ABCG5, ABCG8, ACSM2A, ACSM2B, ACSS3, ADCY10, ADH4, ADH6, AFMID, AFP, AGFG2, AGMAT, AGT, AGXT, AGXT2, AHSG, AKAP14, AKR1D1, ALB, AMBP, AMT,
ANGPTL3, ANGPTL8, APOA1, APOA2, APOA5, APOB, APOC3, APOH, APOM, ARSL, AS3MT, ASGR1, ASGR2, ATP2B2, B4GAT1, BIN1, C20orf204, C2orf72, C5, C8A, C8B, CAMSAP3, CCL16, CCR6, CER1,
CFHR5, CHKA, CHST13, CHST9, CIDEB, CLDN19, CPB2, CPN2, CREB3L3, CRYAA, CX3CL1, CYP27A1, CYP3A43, DAO, DGKK, DNAJC22, DUSP9, ECHDC3, ENSG00000261130, ENSG00000273047, ENTPD5, EPO, EXOC3L4, F10, F11,
F13B, F2, F7, FAM151A, FBXO6, FGA, FGB, FGFR4, FGL1, FMO5, FTCD, FZD5, G6PC1, GATA4, GC, GLIPR1L2, GLTPD2, GPC3, GPHA2, HABP2, HAMP, HEPACAM, HEPN1, HJV, HLF,
HNMT, HP, HPR, HPX, HRG, HYAL1, IGDCC3, IGSF1, IL17RB, ITIH1, ITIH2, ITIH3, KHK, KLB, KNG1, LBHD2, LEAP2, LGI2, LIFR, LIPC, LPCAT3, MAOB, MASP2, MAT1A, MATN3,
MBL2, MBNL3, MBOAT4, MMD, MRAP, MST1, MTTP, MYBPC3, NAGPA, NAT8, NEU4, NR1H4, ONECUT1, ORM1, ORM2, OXT, PAH, PCYT2, PEG10, PLG, PNMA3, PROC, PRODH2, PYY, RAMACL,
RAMP2, RBP4, RBP5, RGN, RHBG, RHOBTB1, RPS6KA3, SAA4, SELENOP, SEMA3G, SEMA4G, SEPHS2, SERPINA1, SERPINA11, SERPINA4, SERPINA5, SERPINA6, SERPINA7, SERPINC1, SERPINF2, SFRP5, SLC13A5, SLC17A2, SLC19A3, SLC22A3,
SLC22A7, SLC22A9, SLC26A1, SLC35D2, SLC39A14, SLC39A4, SLC47A1, SLC51B, SLC5A9, SLC7A10, SMLR1, SNX5, SOAT2, SP5, SRY, SSUH2, SULT1A1, SULT1A2, SULT1A3, SULT1C4, SULT2A1, TAFA4, TBL1X, TCAF1, TDRD12,
TERB2, TF, TMEM37, TMEM86B, TPPP2, TRIM50, TTR, TTYH1, TUBB8B, UGT2A3, UGT2B10, VPS54, VTN, VWCE, ZG16

Gene class: Cell line expression cluster 18: Liver cancer - Metabolism
